# cilium organization

Organism: Caenorhabditis elegans
Source: Gene Ontology annotations
Aspect: biological process
Evidence codes: IBA biological aspect of ancestor; IEA electronic annotation

A process that is carried out at the cellular level which results in the assembly, arrangement of constituent parts, or disassembly of a cilium, a specialized eukaryotic organelle that consists of a filiform extrusion of the cell surface. Each cilium is bounded by an extrusion of the cytoplasmic membrane, and contains a regular longitudinal array of microtubules, anchored basally in a centriole.

Genes annotated directly (5):
- che-11 (WD_REPEATS_REGION domain-containing protein): involved in, IEA
- dyf-2 (WD repeat-containing protein dyf-2): involved in, IEA
- famh-161 (Protein fam-161): involved in, IBA
- kap-1 (Kinesin-associated protein): involved in, IBA
- osm-1 (Intraflagellar transport protein osm-1): involved in, IEA

Further genes annotated to more specific terms (79):
- arl-13 (ADP-ribosylation factor-like protein 13B)
- arl-3 (ADP-ribosylation factor-like protein 3)
- arl-6 (ADP-ribosylation factor-like protein 6)
- bbs-1 (BBSome complex member BBS1)
- bbs-2 (BBSome complex member bbs-2)
- bbs-4 (BBSome complex member bbs-4)
- bbs-5 (BBSome complex member bbs-5)
- bbs-8 (Tetratricopeptide repeat protein 8)
- bbs-9 (Protein pthb1 homolog)
- ccep-290 (uncharacterized protein)
- ccep-97 (Dynein axonemal light chain 1)
- cdc-14 (Tyrosine-protein phosphatase cdc-14)
- cdkl-1 (Cyclin-dependent kinase-like 1;cyclin-dependent kinase)
- cfap-20 (Cilia- and flagella-associated protein 20)
- che-10 (Rootletin)
- che-12 (Crescerin-like protein che-12)
- che-13 (Intraflagellar transport protein che-13)
- che-3 (Cytoplasmic dynein 2 heavy chain 1)
- daf-10 (Intraflagellar transport protein 122 homolog)
- daf-11 (Receptor-type guanylate cyclase daf-11;guanylate cyclase)
- dct-14 (DAF-16/FOXO Controlled, germline Tumor affecting)
- dhc-3 (Dynein Heavy Chain)
- dyf-1 (Tetratricopeptide repeat protein 30 homolog)
- dyf-11 (TRAF3-interacting protein 1)
- dyf-13 (Intraflagellar transport protein 56 homolog)
- dyf-19 (Fas-binding factor 1 C-terminal domain-containing protein)
- dyf-3 (Clusterin-associated protein 1 homolog)
- dyf-5 (Serine/threonine-protein kinase dyf-5)
- dyf-6 (Intraflagellar transport protein 46 homolog)
- elmd-1 (ELMO domain-containing protein;ELMO domain-containing protein C56G7.3)
- F52B5.2 (Protein kinase domain-containing protein)
- F59G1.4 (LisH domain-containing protein;VQ domain-containing protein)
- fkh-2 (Forkhead box protein fkh-2)
- gasr-8 (uncharacterized protein)
- grdn-1 (Girdin homolog)
- hyls-1 (Centriolar and ciliogenesis-associated protein hyls-1;Hydrolethalus syndrome protein 1 homolog)
- ift-139 (Tetratricopeptide repeat protein 21 homolog)
- ift-20 (Intraflagellar transport protein 20 homolog)
- ift-43 (Intraflagellar transport protein 43 homolog)
- ift-74 (Intraflagellar transport protein 74 homolog)
- ift-81 (Intraflagellar transport protein 81 homolog)
- ifta-1 (Anaphase-promoting complex subunit 4-like WD40 domain-containing protein)
- ifta-2 (Intraflagellar transport associated protein 2)
- jbts-14 (Transmembrane protein 237 homolog)
- K04F10.2 (Protein KATNIP homolog)
- K07C11.10 (BBSome-interacting protein 1)
- klp-11 (Kinesin-like protein)
- klp-20 (Kinesin-like protein klp-20)
- klp-7 (Kinesin-like protein)
- mks-1 (MecKel-Gruber Syndrome (MKS) homolog)
- mks-2 (MecKel-Gruber Syndrome (MKS) homolog)
- mks-3 (Meckelin)
- mks-5 (Protein fantom)
- mks-6 (C2 domain-containing protein)
- mksr-1 (B9 domain-containing protein 1)
- mksr-2 (B9 domain-containing protein 2)
- nphp-1 (Nephrocystin-1-like protein)
- nphp-4 (uncharacterized protein)
- odr-3 (Guanine nucleotide-binding protein alpha-17 subunit)
- osm-12 (BBSome complex member bbs-7)
- osm-3 (Osmotic avoidance abnormal protein 3)
- osm-5 (Intraflagellar transport protein 88 homolog)
- osm-6 (Intraflagellar transport protein 52 C-terminal domain-containing protein)
- ptp-8 (TYR_PHOSPHATASE_2 domain-containing protein)
- R02E12.4 (Tektin)
- rab-28 (Ras-related protein Rab-28)
- rilp-1 (RILP-like protein 1)
- rme-1 (Dynamin-type G domain-containing protein)
- sym-4 (WD repeat-containing protein 44)
- tctn-1 (Tectonic domain-containing protein)
- tmem-107 (Transmembrane protein 107)
- tmem-138 (Transmembrane protein 138)
- tmem-17 (transmembrane 17 domain-containing protein)
- tmem-218 (uncharacterized protein)
- tmem-231 (Transmembrane protein 231)
- txdc-15 (Thioredoxin domain-containing protein)
- unc-101 (AP-1 complex subunit mu-1-I;MHD domain-containing protein)
- unc-119 (Protein unc-119)
- xbx-1 (Cytoplasmic dynein 2 light intermediate chain 1)

Identifier: GO:0044782
Synonyms: microtubule-based flagellum organization
Parent terms: is a organelle organization; is a plasma membrane bounded cell projection organization
Child terms with annotated genes: ciliary basal body organization (1); intraciliary transport (31); cilium assembly (82)
